Organism: Homo sapiens
Source: Harmonizome dataset GeneRIF Biological Term Annotations
Set type: biological term
Association: gene-biological term associations from literature-supported statements describing functions of genes
Measurement: association by literature curation

Genes (107):
UBE3A, BTRC, CUL1, WWP1, BRCA1, DTX3L, RNF11, TAB2, CSNK1G1, BIRC3, CFTR, FBXO32, USP17L2, DIABLO, IKBKB, NDFIP1, POLL, EGFR, SMURF2, TRIM63, RECQL4, BIRC2, IRAK1, SIAH1, KCTD5,
DDA1, BRCC3, IL1A, WWP2, CBL, IRAK4, DTX1, SH3RF1, H2AX, NEDD4, AMBRA1, STUB1, TRIP12, SFN, DTX2, CDH1, CUL4A, NFKB1, LIG3, NDFIP2, NEDD4L, VHL, ITCH, SIRT6, TRAF2,
RNF168, UBE2N, AKAP6, USP19, COMMD1, CAND1, SYVN1, SMAD4, UBE2M, UBE2E2, RCHY1, RNF8, SRSF1, RNF103, CUL3, CUL5, MUTYH, COP1, SOD1, GHR, UBC, DTX3, UIMC1, POLR2A, RIGI,
SMURF1, SIAH2, LIG4, PINK1, H2AC18, TNK2, TTK, CBLC, TP53BP1, TP53, SPART, CDC20, RELA, HLA-DOB, NEDD8, RIPK1, DCUN1D1, HIF1A, UBR5, PRKN, UBE2I, ISG15, YARS1, HSD11B1, AMFR,
ABRAXAS1, ULBP1, CLP1, RNF128, VCP, CUL4B, MDM2

Gene list: ligases
